Organism: Homo sapiens
Source: Enrichr library DisGeNET
Set type: genes associated with a disease
Resource: https://www.disgenet.org

Genes (109):
- TRPM1 (transient receptor potential cation channel subfamily M member 1)
- GJB3 (gap junction protein beta 3)
- TNF (tumor necrosis factor)
- EDARADD (EDAR associated via death domain)
- XPC (XPC complex subunit, DNA damage recognition and repair factor)
- INSR (insulin receptor)
- NOD2 (nucleotide binding oligomerization domain containing 2)
- RAF1 (Raf-1 proto-oncogene, serine/threonine kinase)
- TRIP4 (thyroid hormone receptor interactor 4)
- BAP1 (BRCA1 associated deubiquitinase 1)
- PAX8 (paired box 8)
- SULT2B1 (sulfotransferase family 2B member 1)
- GTF2E2 (general transcription factor IIE subunit 2)
- TERF2IP (TERF2 interacting protein)
- GRP (gastrin releasing peptide)
- TGM1 (transglutaminase 1)
- CDK4 (cyclin dependent kinase 4)
- ATP7A (ATPase copper transporting alpha)
- MAP2K1 (mitogen-activated protein kinase kinase 1)
- FUCA1 (alpha-L-fucosidase 1)
- CDKN2A (cyclin dependent kinase inhibitor 2A)
- PKP1 (plakophilin 1)
- IKBKG (inhibitor of nuclear factor kappa B kinase regulatory subunit gamma)
- SAMHD1 (SAM and HD domain containing deoxynucleoside triphosphate triphosphohydrolase 1)
- STAT3 (signal transducer and activator of transcription 3)
- MBTPS2 (membrane bound transcription factor peptidase, site 2)
- RMRP (RNA component of mitochondrial RNA processing endoribonuclease)
- PHYH (phytanoyl-CoA 2-hydroxylase)
- MAP2K2 (mitogen-activated protein kinase kinase 2)
- ERCC3 (ERCC excision repair 3, TFIIH core complex helicase subunit)
- PEX11B (peroxisomal biogenesis factor 11 beta)
- CHD7 (chromodomain helicase DNA binding protein 7)
- RNU4ATAC (RNA, U4atac small nuclear)
- MAPK1 (mitogen-activated protein kinase 1)
- EDAR (ectodysplasin A receptor)
- CLDN1 (claudin 1)
- CTLA4 (cytotoxic T-lymphocyte associated protein 4)
- ABCA12 (ATP binding cassette subfamily A member 12)
- IL2RG (interleukin 2 receptor subunit gamma)
- TERT (telomerase reverse transcriptase)
- KANSL1 (KAT8 regulatory NSL complex subunit 1)
- TRH (thyrotropin releasing hormone)
- TINF2 (TERF1 interacting nuclear factor 2)
- SAT1 (spermidine/spermine N1-acetyltransferase 1)
- TSHR (thyroid stimulating hormone receptor)
- TP63 (tumor protein p63)
- MGMT (O-6-methylguanine-DNA methyltransferase)
- ADA (adenosine deaminase)
- RNF168 (ring finger protein 168)
- ALOXE3 (arachidonate epidermal lipoxygenase 3)
- NLRP1 (NLR family pyrin domain containing 1)
- MC1R (melanocortin 1 receptor)
- PEPD (peptidase D)
- ASPRV1 (aspartic peptidase retroviral like 1)
- XPA (XPA, DNA damage recognition and repair factor)
- CDKN2B (cyclin dependent kinase inhibitor 2B)
- TWIST2 (twist family bHLH transcription factor 2)
- ALOX12B (arachidonate 12-lipoxygenase, 12R type)
- DOLK (dolichol kinase)
- STS (steroid sulfatase)
- PSEN2 (presenilin 2)
- GJA1 (gap junction protein alpha 1)
- SLC39A4 (solute carrier family 39 member 4)
- ALDH3A2 (aldehyde dehydrogenase 3 family member A2)
- UVSSA (UV stimulated scaffold protein A)
- POLH (DNA polymerase eta)
- THRA (thyroid hormone receptor alpha)
- SLC5A5 (solute carrier family 5 member 5)
- PRKD1 (protein kinase D1)
- EDA (ectodysplasin A)
- UBE2A (ubiquitin conjugating enzyme E2 A)
- FLG (filaggrin)
- KDSR (3-ketodihydrosphingosine reductase)
- ERCC2 (ERCC excision repair 2, TFIIH core complex helicase subunit)
- ERCC8 (ERCC excision repair 8, CSA ubiquitin ligase complex subunit)
- CD28 (CD28 molecule)
- ERCC5 (ERCC excision repair 5, endonuclease)
- LIPN (lipase family member N)
- NIPAL4 (NIPA like domain containing 4)
- NAGA (alpha-N-acetylgalactosaminidase)
- ELOVL4 (ELOVL fatty acid elongase 4)
- PCNT (pericentrin)
- PAH (phenylalanine hydroxylase)
- ERCC4 (ERCC excision repair 4, endonuclease catalytic subunit)
- DCLRE1C (DNA cross-link repair 1C)
- POT1 (protection of telomeres 1)
- CYP4F22 (cytochrome P450 family 4 subfamily F member 22)
- RAG2 (recombination activating 2)
- ABCA1 (ATP binding cassette subfamily A member 1)
- MPDU1 (mannose-P-dolichol utilization defect 1)
- CDKN2D (cyclin dependent kinase inhibitor 2D)
- DDB2 (damage specific DNA binding protein 2)
- TNFRSF1B (TNF receptor superfamily member 1B)
- ACD (ACD shelterin complex subunit and telomerase recruitment factor)
- KRAS (KRas proto-oncogene, GTPase)
- LIG4 (DNA ligase 4)
- WNT10A (Wnt family member 10A)
- BRAF (B-Raf proto-oncogene, serine/threonine kinase)
- IL7R (interleukin 7 receptor)
- GJB4 (gap junction protein beta 4)
- IFT43 (intraflagellar transport 43)
- MITF (melanocyte inducing transcription factor)
- PEX7 (peroxisomal biogenesis factor 7)
- CASR (calcium sensing receptor)
- GNA11 (G protein subunit alpha 11)
- RAI1 (retinoic acid induced 1)
- RAG1 (recombination activating 1)
- EPHB2 (EPH receptor B2)
- ERCC6 (ERCC excision repair 6, chromatin remodeling factor)

Set: Dry skin
